Congenital autosomal recessive small-platelet thrombocytopenia
Homo sapiens, Orphanet rare diseases and associated genes

A rare isolated constitutional thrombocytopenia characterized by neonatal onset of small-platelet thrombocytopenia with significantly increased bleeding tendency. Bleeding symptoms include petechial rash, mucosal bleeding, and heavy menstrual bleeding. Growth and development are normal, and there is no increased susceptibility to infections.

Identifier: ORPHA:566192
Parent terms: is a Isolated constitutional thrombocytopenia

Associated genes (2):
- PTPRJ (protein tyrosine phosphatase receptor type J): disease-causing germline mutation(s), PMID:30591527
- FYB1 (FYN binding protein 1): disease-causing germline mutation(s), PMID:25876182
